# Lapatinib

Organism: Homo sapiens
Source: Harmonizome dataset HMDB Metabolites of Enzymes
Set type: metabolite
Association: protein-metabolite associations by manual literature curation
Measurement: association by literature curation

Genes (8):
- CYP2C19 (cytochrome P450 family 2 subfamily C member 19)
- ABCB1 (ATP binding cassette subfamily B member 1)
- EGFR (epidermal growth factor receptor)
- CYP3A5 (cytochrome P450 family 3 subfamily A member 5)
- TAP1 (transporter 1, ATP binding cassette subfamily B member)
- CYP2C8 (cytochrome P450 family 2 subfamily C member 8)
- CYP3A4 (cytochrome P450 family 3 subfamily A member 4)
- ERBB2 (erb-b2 receptor tyrosine kinase 2)

Link: http://www.hmdb.ca/metabolites/HMDB15388
